Organism: Homo sapiens
Source: ChEA3 tissue library, fibroblast
Content: genes co-expressed with the factor in samples of this tissue

Co-expressed genes (300):
POU4F3, ATOH1, CCER2, ADAM11, CRACR2B, CA7, CH17-248H7.2, FEV, MDK, FAM89B, CCL1, CYP26B1, AMIGO3, RRAD, CYP1A1, RP11-411B10.5, CHRM4, CBFA2T3, MKNK2, SSBP4, KCNC1, WNT9A, LTBP3, SOHLH1, CH507-216K13.1,
PNPLA2, FOXJ1, SLC25A22, MICALL2, AVP, SLURP1, THBD, PPP1R1A, SQSTM1, CKB, GPR88, EEF1A2, GPD1, CRYBA2, RP11-203M5.6, SHC1, TNFAIP2, DVL1, ENTPD8, CD7, ESPN, IGLV1-50, BSNDP1, ZNF385A, IFI30,
FGF11, MID1IP1, USH1G, TNFRSF18, RP11-34H11.6, RALGDS, MC5R, TYMP, EFNA3, SCX, SOX8, TMEM158, TWF2, HLA-A, CBARP, PARP10, GJD3, JUND, NR0B1, ATP2B3, TRIM8, USP2, SRXN1, OXT, SRPK3,
RASA4, GIT1, RP11-12A20.12, PITPNM3, EPHX1, TMIE, CEP170B, SH2B2, RP11-548K12.3, PIM3, AJM1, APOL1, SBF1, LBX2, PKN1, HOXD1, GSE1, ZFPM1, AKR1B10, EPN3, ABCD1, HTRA3, LGI3, MFSD12, RNF208,
PRKD2, FRG2LP, PITX3, GRK2, CHRD, JAG2, PRR5, PRR7, TAP2, HES6, SLC7A4, AKT1, LZTS2, HMGA1, CDH24, DGKZ, PPP1R9B, CASZ1, PDLIM4, PACSIN1, MELTF, DDN, KLRC3, RTN4RL2, SIPA1,
ABHD8, CBX6, FAM20C, PRKCD, RP11-374M1.11, RP11-561N12.6, COQ8A, PLXNB2, ACAP3, MEF2D, ZBTB42, SCRIB, SLC6A8, EPGN, RP11-393M18.5, TGFB1, OTOP2, PLEKHH3, SNCG, MIR1199, AC018696.1, LAMA5, TKT, PPP6R2P1, RBM38,
UPF1, GZMM, ADSS1, EXOC3L1, MAFG, IGKV3D-7, TEKTIP1, GDF15, LY6E, CLU, TMT1B, CACNA1G, MAP3K11, PARD6A, KLRC4, APOL3, MDGA1, PIDD1, WASF2, DMPK, ZMIZ1, SH3GLB2, PKD1, EPS8L2, ESRRA,
ADAM15, ARPC1B, CTD-2355J17.2, ALAS1, LRRC10B, RP11-295K3.1, TBX1, RP11-368M16.9, ABHD2, HIC1, LYNX1, ARMC5, CTSA, RHBDF1, MADD, CH17-132F21.4, TP53I13, CIC, TPRN, THRA, MMRN2, SH3BP1, CDC42EP4, SREBF1, CES2,
SPAG9, TAFA3, BARHL1, TMEM259, MAPRE3, MINK1, CREG1, ARHGAP23, RP11-927P21.4, INF2, IRF1, ZBTB7B, RXRA, MGAT4B, POU4F1, HLA-B, GPR153, PRKACA, RP11-157L3.6, CST3, TSC22D4, ABHD15, ANKRD63, ANXA11, PRR35,
RP11-328P23.3, RAB11FIP5, MPZ, BHLHA15, REM2, LONRF3, PIP5K1C, SLC17A7, ELL, UBTD1, MBD3L4, NGFR, PDXP, BHMT2, ACSL5, FSCN1, TTYH3, H2AC25, SLC16A3, KRT39, EVA1B, TXNIP, EHBP1L1, RARA, MAP7D1,
HLA-C, CAPN5, C14orf132, SKI, NR2F6, MIDN, LAGE3, ABTB2, KIAA1755, KDM2A, STAT3, RELT, CLSTN3, CDRT15P14, SEC14L2, CSNK1G2, CD79A, AGAP3, CDKN1A, CDC34, HEXIM1, PROB1, GAMT, PSMB10, SMIM1,
CRAT, CXXC5, AL034550.1, ABCC8, GPC1, RNF10, SREBF2, CCDC85C, RP11-561N12.5, ITPKA, IFI6, BAZ2A, RHOBTB2, CNPPD1, ALS2CL, SIGIRR, GRAMD4, RHBDL1, CEL, NLRC5, PPM1J, MRGPRE, KEAP1, VASN, SCAF1

Transcription factor: GFI1 (growth factor independent 1 transcriptional repressor)
